Organism: Homo sapiens
Source: ChEA3 tissue library, retina
Content: genes co-expressed with the factor in samples of this tissue

Co-expressed genes (300):
ZNF671, ZNF181, ZNF420, GPRASP3, ZNF134, HSDL1, ZNF763, ZNF606, ZNF776, ZNF415, ZNF577, FAM219B, ZNF253, VEZF1, ZNF211, HMGN1, SPIN3, KIZ, ZNF781, PAK5, CECR2, PAIP2, HDHD2, TCP10L3, ZNF627,
AC074141.3, GPRASP2, RAB39B, MYT1, ZNF491, RP5-981L23.2, ZNF582, PCMTD2, ZNF418, ZMAT1, ANP32A, ZIK1, PRPSAP2, CTD-3018O17.5, VSTM2B, TARS3, PAK3, ZNF30, KCTD15, CELF6, ADARB1, HTATSF1, DLG3, KCNAB3, ZNF610,
RABEP1, ZNF337, PJA1, PCYT1B, HMGN3, TCEAL7, ZFP3, RP4-669P10.19, RFPL3S, IFT27, ZNF512, ULK2, RHOT1, ZNF737, SEPTIN6, AMZ2P1, SLC25A14, TMEM35A, ZBED5, COA5, ZNF404, COX20, RSPH14, OFD1, RNF146,
BCOR, MAGOH2P, RHBDL3, ZNF136, AC006116.22, PPM1E, ZNF586, SUGP2, PNMA8A, NEXMIF, LAMTOR3, DGCR6, MMD, ARK2C, CASC3, ZNF844, HMG20A, SEZ6L, KLHDC2, ZNF254, ZDHHC8BP, EML1, CELF4, TERF2IP, ZFP30,
ZNF24, PRKAR2B, TTC3, EPM2AIP1, AL008723.1, PCDH19, TCP10L, PIP4K2B, AFF2, PDE9A, UNC13A, TCEAL5, ATXN7L3B, ZNF615, RTL5, ZIC3, ZNF304, VN1R108P, GPBP1, MAGEE2, NLGN4X, TRAPPC13P1, DDX17, ARMCX1, LGI4,
RALGPS1, ZNF432, ATL1, ZNF772, MAP6, TOX3, ZNF75D, SKA2, ZNF180, INTS6L, ZNF709, VBP1, SLITRK2, PEG3, DNALI1, RAB28P5, ZNF711, BEX4, NALF2, GGPS1, DPY19L3, CIRBP, RABL2A, GTF2IP4, POLI,
LRRC49, PRKACB, ZNF536, GPM6B, ZSWIM5, PRPF38A, ZNF550, GSE1, ZNF227, CDK5R1, NSG2, TMEM121B, LRRC37B, ZNF649, LSM14A, PHYHIPL, PHF10, BTBD3, ZNF616, CES5AP1, NGRN, COIL, VN1R107P, VN1R1, ZCCHC12,
ZNF540, FBXO3, BRD7, ZSCAN26, SRRM4, ZNF112, NREP, CBFA2T3, NEUROD1, LUC7L3, ZNF461, YTHDC1, TENM1, PHC1, DNAAF9, SATB1, NXF2B, MRFAP1L1, TMX4, IQCN, ZNF135, SEPTIN3, TRIM52, GLRA2, ZNF821,
ZFP1, ZNF83, GET1, TRIB2, SSBP3, ZNF841, SRSF5, CNTNAP4, ZNF260, SUPT7L, YPEL1, ZNF502, PARP16, CD200, SCN3B, RAB9B, LRRC37BP1, CDH20, HNRNPDLP4, ZC4H2, SMIM17, TCP11X2, EPX, POLR3F, PKIA,
ZNF334, GPR173, ASTN1, FAM133A, FAM161A, CEP15, GDAP1, SCG3, RND2, COPG2, EPB41, CTCF, CCDC181, ZNF417, ABAT, PIAS1, ORMDL1, ANKRD46, ZNF175, CEP95, ZNF443, PGRMC1, ZNF329, ZFP28, PAFAH1B1,
H3-3B, DYRK1A, BSPH1, NLK, ZNF594, TM2D3, EPHX2, CCNG2, TEX14BP, DCAF8, MTNAP1, KMT5B, ZNF614, RTN1, ATCAY, MEAF6, SNN, SOCS7, ZKSCAN2, CELF5, MSI2, NOL4L, ZNF521, CFDP1, XKR7,
SS18L1, ZNF551, INPP5F, RBM22, PAXBP1, BNIP3P9, RUFY3, RBBP6, KAT8, SHISA7, KLHDC8A, NDUFA5, NAP1L3, ATOSA, CLK1, SMIM13, AKAP7, CXCL13, ZNF397, ZNF507, DTX3, RBM39, SLC25A27, BMI1, BBS4

Transcription factor: ZNF302 (zinc finger protein 302)
